Organism: Homo sapiens
Source: DSigDB
Evidence: text mining of abstracts

Genes named with it (165):
- TSC1: PMID 21157456, 22798426, 22679066, 24776766, 21753071, 20490538
- CYREN: PMID 20981430, 23133229, 21373846, 21665188, 20496530, 20351345
- ACE: PMID 23718059, 20470660, 22437415, 21111986, 23199543, 21807328
- SHBG: PMID 21841498, 22146509, 24678899, 22252482, 22803613, 22595958
- AVPR1A: PMID 22038263, 21415155, 21415155, 21233458, 22960548, 20826569
- IGFBP1: PMID 22328165, 22328165, 21862090, 20363879, 21508131, 20535129
- ZRSR2: PMID 23753530, 23753530, 21720262, 21720262, 20171993, 20171993
- INS: PMID 20399166, 21531342, 20061355, 20460373, 23106315, 22189811
- HSD11B2: PMID 20095093, 21996778, 21536849, 23042946, 20063294, 20597806
- NFKB2: PMID 22406301, 19805580, 20422780, 24436324, 24436324, 20065153
- CYGB: PMID 20852447, 21303825, 23363058, 21199991, 21193036, 21598279
- CACNA1S: PMID 22133822, 21080413, 22922412, 22046782, 24749517, 20204133
- SLC9A7: PMID 23810111, 21454253, 23019198, 22012806, 20404220, 21903759
- CSF2RA: PMID 23188418, 23188418, 23464624, 23272242, 23272242, 24385449
- CAV3: PMID 22526258, 21576132, 22832921, 24275769, 24275769, 20097717
- AKR1B1: PMID 22402471, 20510769, 21681646, 23242577, 23242577, 20609311
- RHO: PMID 23828574, 22200488, 22537944, 22275532, 20466875, 23379642
- MMP2 (matrix metallopeptidase 2): PMID 19850745, 24405838, 20980916, 19277698, 22035768
- IL10: PMID 23052290, 24711760, 22730392, 23019962, 23968203, 24140713
- BMP4: PMID 23603923, 22072104, 22681982, 22547442, 20186146
- LDHA (lactate dehydrogenase A): PMID 21214403, 24458070, 22230595, 21058987, 23266505, 24400153
- SLC25A20: PMID 20143237, 22949534, 22546854, 20051880, 22152247, 22990992
- DDR2: PMID 21289246, 21278776, 21278776, 21350311, 24388890, 21576132
- FN1: PMID 21054400, 19893300, 24296280, 23014458, 20216087, 21346767
- CPB1: PMID 21826024, 22184340, 23040074, 22933298, 24558200, 20511409
- STK24: PMID 21553016, 22550170, 20720527, 23739593, 22496411, 21436285
- VIPR1: PMID 20434520, 19804826, 23541637, 20219618, 20219618
- NR5A1 (nuclear receptor subfamily 5 group A member 1): PMID 23921913, 22079243, 21971159, 21915818, 21108604, 23111829
- SGK1: PMID 21251236, 22101317, 22301619, 21852580, 22506713, 22237482
- GGH: PMID 20412490, 22328165, 19967394, 24711760, 21883185, 20181080
- ABCA1 (ATP binding cassette subfamily A member 1): PMID 22081704, 19648480, 20216087, 20421514, 20386756, 22652704
- KCNK9: PMID 22893713, 21111026, 22878402, 20049674, 22493079, 23698720
- F9: PMID 23344129, 20624970, 20535627, 22832922, 22987920, 20170696
- NR4A2: PMID 20097716, 22628608, 24087794, 24333837, 22214405, 24082052
- CCN2: PMID 23297371, 22406301, 22042038, 23959548, 24117263, 24566081
- CDT1: PMID 21239442, 21239442, 21330483, 21330483, 24472523, 22464980
- HBB: PMID 24666971, 20122548, 22672635, 23211336, 19940093, 22670598
- PLAU: PMID 20097716, 20097716, 21505267, 21670672, 23216619
- EVA1C: PMID 20966128, 21170868, 22116363, 23637202, 21921024, 22847418
- ADM: PMID 21436721, 21434895, 20172006, 20150911, 23174675, 23525530
- LEP: PMID 22810172, 22641394, 22542814, 20061355, 21690486, 19426144
- NR4A1: PMID 23917810, 24190430, 24591336, 24087794, 24333837, 20876845
- AURKB: PMID 20809792, 23852393, 19804826, 22730078, 23530669, 22237482
- PPARG: PMID 24400721, 22043587, 20116868, 23555666, 23472883, 22366095
- CYP17A1: PMID 22249003, 21446712, 21446712, 22722218, 23354096, 20420936
- SLC9A1: PMID 22154810, 19893300, 23684706, 22049213, 22016493, 22174146
- MAPK3: PMID 22863585, 19804826, 19893300, 21196724, 20412330, 21502795
- CBL: PMID 21977451, 21123490, 21514419, 21437157, 22183794, 21108604
- ESR1: PMID 22713467, 23608653, 24807244, 24929952, 21854125, 24654783
- ATP1B1: PMID 21886976, 23684706, 23946277, 22322970, 21903759, 23416519
- HPCA: PMID 23913001, 24817817, 24739312, 24739312, 24758183
- TACR2: PMID 19903827, 24595810, 22884414, 24297486, 21685249
- IRF6: PMID 24852317, 19965592, 21649641, 22205027, 20665543
- NPPB (natriuretic peptide B): PMID 21779815, 25042267, 20888651, 23875766, 23574999, 23064712
- NR3C2: PMID 22068811, 21775407, 23026756, 22155566, 21482958, 20538867
- HK1: PMID 20624970, 21736602, 23760292, 23760292, 22669897, 22669897
- LNPEP: PMID 23344129, 22851731, 24480829, 24480829, 24480829, 20535627
- ROS1: PMID 22492934, 21123490, 21239636, 24687627, 24632846, 23379642
- ATP1A1: PMID 23946277, 21903759, 23416519, 24817817, 24739312, 24758183
- RPL22: PMID 21478754, 21500734, 20217632, 24506072, 24503858, 19418066
- AGTR1: PMID 21536849, 22237156, 22596229, 25029123, 20714875, 21303953
- KCTD11: PMID 20392751, 22695510, 24025599, 21810897, 21108514, 21941204
- SLC7A1: PMID 23123734, 22079243, 24725083, 20094972, 24400153, 20729265
- IL6: PMID 22870837, 24191285, 22622138, 20723640, 19949098, 20721516
- CYP2B6: PMID 22262854, 23322723, 20547883, 20665543, 23362865
- PLXNA3: PMID 22810172, 23188026, 21508131, 22781950, 21045727, 23598755
- PRCP: PMID 21558422, 24288722, 23547933, 23218889, 24062694, 22933298
- CASP3: PMID 23799545, 22854980, 20556587, 23266505, 20385969, 20082611
- STAR: PMID 19719797, 22549224, 23460276, 20171993, 22001352, 21915818
- POLD4: PMID 24179170, 24622010, 20808672, 22612416, 24694383, 22289485
- VDR: PMID 23703334, 23645099, 24694551, 23889806, 21590741, 21590741
- SERPINB2: PMID 23382334, 20591974, 20470281, 24491541, 21072674, 19625761
- RNASEH2A: PMID 21949681, 20372824, 23994292, 23994292, 24862968, 25001622
- PGAP3: PMID 24062694, 24154698, 22526258, 22832921, 21903759, 20876845
- MTOR: PMID 22205374, 24203997, 20970606, 23352204, 23626817
- PITX1: PMID 20713154, 23757435, 24500142, 23615125, 22283779, 20978868
- CYP21A2: PMID 24622265, 24622265, 20644590, 21635919, 22228497, 23525308
- DIANPH: PMID 24296623, 21466768, 20089379, 24648839, 24589724, 24581676
- AGT: PMID 20446776, 23489113, 22685633, 22087022, 21427267, 21962931
- CETP: PMID 20097702, 22432840, 19965592, 21082868, 22871191, 22083134
- WNK4: PMID 21927811, 23744318, 21219845, 23986520, 24655003, 24761002
- OSR1 (odd-skipped related transcription factor 1): PMID 21927811, 23019198, 24761002, 20175999, 20490538
- PLG: PMID 22832922, 22987920, 22987920, 21550939, 23529637, 21670672
- ICAM1: PMID 23052290, 23141006, 22406301, 22042038, 22042038, 20421514
- HESX1: PMID 22291909, 23464624, 22895639, 20975033, 20428417, 22666483
- ISYNA1: PMID 23563043, 22134143, 21155821, 23889806, 21873498, 20367944
- CXXC1: PMID 21814207, 24502634, 24502634, 21949681, 21949681, 22588951
- PRL: PMID 24198596, 21114511, 21034446, 21484105, 23713489, 24325055
- TNF: PMID 23013131, 19965592, 20651817, 20651817, 21645216, 22989630
- GCG: PMID 21543632, 20363879, 20363879, 23463656, 23463656, 22782019
- EGFR: PMID 23302311, 22291909, 23484111, 22260839, 21199998, 21196724
- CMA1: PMID 22214449, 22543082, 20659024, 24204720, 19485896, 25102745
- SCNN1A: PMID 22124517, 20434520, 20597806, 23348737, 24616761, 21653223
- NONO: PMID 23227301, 22038263, 21281280, 20038533, 20038533, 20176717
- ALB: PMID 21636797, 22751654, 23899887, 22974443, 22345341, 23414196
- BEST1: PMID 21052021, 21502972, 19958778, 22800720, 24581676, 21482418
- NPHS1: PMID 24108235, 21514419, 20082625, 20729265, 23431081, 23761667
- ACE2: PMID 23530669, 25029123, 24982638, 23242734, 21905943, 20934462
- HMOX1: PMID 21263376, 19625761, 23324179, 23278692, 24400153, 24726875
- EGF: PMID 20211660, 21532157, 21532157, 23467299, 21653632, 22016493
- SLC12A1: PMID 22668026, 21715471, 21715471, 21553016, 21553016, 24970686
- TAOK1 (TAO kinase 1): PMID 21219845, 24852317, 24655003, 20375989, 20813867, 21072674
- SLC12A2: PMID 21822598, 24173102, 21903759, 22622456, 23537040
- ATP8A2: PMID 21531342, 20097874, 20813869, 22771899, 21715471, 22373564
- EPHB2: PMID 23283935, 22588951, 20559286, 22612416, 21199868, 24293642
- OPTN (optineurin): PMID 20600867, 24197070, 24711760, 23863785, 23968203, 20065153
- DECR1: PMID 22395411, 24250362, 20553828, 21327719, 22140041, 23539731
- SCNN1G: PMID 23959560, 24455331, 21664233, 21903996, 22135314, 20064610
- HSD3B1: PMID 20023637, 22333211, 21801737, 21422683, 24423300, 24423300
- ACKR5: PMID 20438710, 20438710, 22777192, 24074711, 23025717, 24405838
- EDN1: PMID 20981430, 21270096, 21622817, 22798523, 24131897, 20299606
- AWAT2: PMID 22008236, 20404048, 24296280, 20535129, 20216087, 23661677
- PASK: PMID 21993215, 23986520, 24655003, 22651238, 22549242, 24396058
- AGTR2: PMID 24404915, 21905943, 21810897, 21921024, 23573410, 23291533
- FLT1: PMID 20308605, 24311380, 24311380, 20921624, 20921624, 23998651
- IFNAR1: PMID 20446776, 24808998, 19851787, 20199497, 22470850, 22192791
- PRSS3: PMID 23428628, 21550939, 20935229, 24395194, 23430254
- CYBA: PMID 22266731, 19625761, 21071071, 22327331, 22653557, 20980916
- HSD11B1: PMID 22871191, 24465407, 23757435, 23594269, 23030283, 20465364
- KDR: PMID 20573992, 23555666, 22989552, 22989552, 22212769, 22212769
- IGLL1 (immunoglobulin lambda like polypeptide 1): PMID 22687610, 22641971, 22492934, 24782282, 22247480, 23378418
- MERTK: PMID 22521564, 21545416, 21242460, 22260839, 22285849, 21854125
- UBL4A: PMID 22713467, 19805580, 19805580, 22433677, 22433677
- PTH (parathyroid hormone): PMID 22974443, 24423297, 23363941, 24579688, 24979517, 22373564
- PRRT2: PMID 21924321, 22612416, 22811487, 23964068, 24293642, 21832245
- CDH2: PMID 20091493, 23456826, 20360642, 25000288, 22608985, 22205374
- SCNN1B: PMID 21611967, 23959560, 20064610, 20064610, 24840884, 23426840
- MEOX2: PMID 20370608, 21327719, 21505267, 22214405, 23379642
- PNPLA3: PMID 23966059, 24418376, 19481913, 23743803, 23743803, 22366095
- PALS2: PMID 23519092, 23123734, 23921913, 20181832, 24206662, 22122454
- MLLT3: PMID 23152297, 22087315, 20427473, 24011580, 24026182, 23077601
- PRKD1: PMID 23541637, 23541637, 23178798, 22205355, 24269741, 24269741
- KNG1: PMID 22504763, 23033373, 21736602, 22214449, 23993909, 20627940
- SGSM3: PMID 19719797, 22134143, 21371487, 21699940, 23838006
- RAC1: PMID 21765214, 21820485, 21207253, 23377658, 24578129, 20533072
- LGALS2: PMID 24789662, 23650131, 23176690, 25020866, 23117656, 22547442
- TYRP1: PMID 24655003, 20861076, 22722218, 24107425, 22805616
- POMC: PMID 24156708, 21281280, 21195130, 21248141, 21248141, 22721829
- BCL2 (BCL2 apoptosis regulator): PMID 21123217, 20556587, 20082611, 24400153, 24008345, 23724069
- DNTT: PMID 22071162, 22492934, 20966765, 24695748, 19277698
- ATP2B4: PMID 23152295, 23416519, 24817817, 24739312, 24758183, 24082052
- NEDD4L: PMID 22301619, 21852580, 22506713, 20730100, 23986520, 22851176
- IL18: PMID 22266731, 22010472, 22010472, 23635604, 22543082
- NCF1: PMID 22266731, 21071071, 24642932, 21824999, 19969025
- HSD17B4: PMID 23757402, 24879492, 22803613, 20687095, 24624092, 22134143
- PTK2B: PMID 21576132, 22612416, 20410134, 23213194, 23612445, 23352204
- KCNJ1: PMID 21454253, 21219845, 21270092, 20375989, 23782368, 22513846
- ROCK1: PMID 19949098, 22043587, 23456826, 22152247, 20438710, 24228518
- FABP1: PMID 22914905, 21654755, 21654755, 22592665, 22592665
- TRAPPC9: PMID 20807784, 21089115, 20724370, 22672635, 20401992, 24071701
- MMP9: PMID 20723640, 20123934, 20082611, 22081025, 24405838, 24204720
- RAPGEF5: PMID 21270096, 20498247, 20966127, 20616166, 24652800, 23861950
- ANG: PMID 19851787, 20511409, 22647294, 23986520, 24500431, 24761002
- KRIT1: PMID 24771369, 19878209, 24403568, 23905644, 22315453
- KL: PMID 21734097, 24335488, 20719979, 24247665, 23298834, 24095631
- CYP2C8: PMID 20852447, 23281812, 23133610, 22861193, 20066577, 20574914
- KCNJ14: PMID 23012392, 24759126, 22252394, 23229280, 23376008, 23946277
- NR3C1: PMID 24632838, 23139218, 24205060, 21872610, 22159507, 23152847
- CYBB: PMID 22140041, 24991871, 20935579, 19625761, 21270097, 21071071
- IL4: PMID 20697155, 24486397, 22116353, 22116353, 23019962
- MPO: PMID 21133705, 21391048, 22624429, 22991842, 24749959
- AQP2: PMID 22012805, 20926633, 20237060, 21383102, 21383102, 22934055
- IRS4: PMID 21677657, 21677657, 23007523, 20881255, 20484481
- VEGFA: PMID 23302311, 20664958, 20412330, 21395547, 23555666, 23472883
- S100A6: PMID 22393750, 20458005, 21531342, 21804623, 23875766, 22087608

Compound: ALDOSTERONE
